Organism: Danio rerio
Source: Alliance of Genome Resources disease annotations
Evidence codes: IEA electronic annotation

Associated genes (1):
- zswim7 (zinc finger, SWIM-type containing 7): implicated via orthology, IEA based on ZSWIM7 (Hsa)

Disease: spermatogenic failure 71
A spermatogenic failure characterized by nonobstructive azoospermia that has material basis in homozygous mutation in the ZSWIM7 gene on chromosome 17p12.
Identifier: DOID:0070570
Synonyms: SPGF71
Parent terms: is a autosomal recessive disease; is a spermatogenic failure
